Organism: Mus musculus
Source: Alliance of Genome Resources disease annotations
Evidence codes: IEA electronic annotation

Associated genes (1):
- Gata2 (GATA binding protein 2): implicated via orthology, IEA based on GATA2 (Hsa) | marker via orthology, IEA based on GATA2 (Hsa)

Disease: immunodeficiency 21
A primary immunodeficiency disease characterized by profoundly decreased or absent monocytes, B lymphocytes, natural killer (NK) lymphocytes, and circulating and tissue dendritic cells with normal or nearly normal T cell numbers that has material basis in heterozygous mutation in the GATA2 gene on chromosome 3q21.3.
Identifier: DOID:0111947
Synonyms: COMBINED IMMUNODEFICIENCY WITH SUSCEPTIBILITY TO MYCOBACTERIAL, VIRAL, AND FUNGAL INFECTIONS; DCML; dendritic cell, monocyte, B and NK lymphoid deficiency; DENDRITIC CELL, MONOCYTE, B LYMPHOCYTE, AND NATURAL KILLER LYMPHOCYTE DEFICIENCY; GATA2 deficiency; IMD21
Parent terms: is a autosomal dominant disease; is a primary immunodeficiency disease
